Organism: Mus musculus
Source: Gene Ontology annotations
Aspect: biological process
Evidence codes: IEA electronic annotation; IMP mutant phenotype; ISO sequence orthology

Genes annotated directly (9):
- Mapre2 (microtubule-associated protein, RP/EB family, member 2): involved in, IMP PMID:25490267
- Arf6 (ARF GTPase 6): involved in, IMP PMID:25490267
- Iqsec1 (IQ motif and Sec7 domain 1): involved in, IMP PMID:25490267
- Adam9 (ADAM metallopeptidase domain 9): involved in, ISO
- Hbegf (heparin-binding EGF-like growth factor): involved in, IMP PMID:15923649
- Has2 (hyaluronan synthase 2): involved in, ISO; IEA
- Map4k4 (mitogen-activated protein kinase kinase kinase kinase 4): involved in, IMP PMID:25490267
- Serpine1 (serine (or cysteine) peptidase inhibitor, clade E, member 1): involved in, ISO
- Epb41l4b (erythrocyte membrane protein band 4.1 like 4b): involved in, ISO

Genes annotated directly: involved in, IEA; ISO (4):
- Fgf10 (fibroblast growth factor 10)
- Fgf7 (fibroblast growth factor 7)
- Mmp9 (matrix metallopeptidase 9)
- Mtor (mechanistic target of rapamycin kinase)

GO term: positive regulation of keratinocyte migration
Any process that activates or increases the frequency, rate or extent of keratinocyte migration.
Identifier: GO:0051549
Synonyms: up regulation of keratinocyte migration; up-regulation of keratinocyte migration; upregulation of keratinocyte migration
Parent terms: is a positive regulation of epithelial cell migration; is a regulation of keratinocyte migration
Regulates: positively regulates keratinocyte migration
